# cholestanetetraol 26-dehydrogenase activity

Organism: Rattus norvegicus
Source: Gene Ontology annotations
Aspect: molecular function
Evidence codes: IEA electronic annotation; ISO sequence orthology; ISS sequence or structural similarity

Catalysis of the reaction: 5beta-cholestane-3alpha,7alpha,12alpha-triol + 5 H+ + 3 O2 + 6 reduced [adrenodoxin] = (25R)-3alpha,7alpha,12alpha-trihydroxy-5beta-cholestan-26-oate + 4 H2O + 6 oxidized [adrenodoxin].

Genes annotated directly (1):
- Cyp27a1 (cytochrome P450, family 27, subfamily a, polypeptide 1): enables, IEA; ISS; ISO

Identifier: GO:0047748
Synonyms: 5beta-cholestane-3alpha,7alpha,12alpha,26-tetraol:NAD+ 26-oxidoreductase activity; 5beta-cholestane-3alpha,7alpha,12alpha,26-tetrol dehydrogenase activity; cholestanetetrol 26-dehydrogenase activity; TEHC-NAD oxidoreductase activity
Parent terms: is a oxidoreductase activity, acting on paired donors, with incorporation or reduction of molecular oxygen, reduced iron-sulfur protein as one donor, and incorporation of one atom of oxygen
